Bardet-Biedl syndrome 15
Homo sapiens, GenCC gene-disease validity submissions

Identifier: MONDO:0014443

Genes (1):
- WDPCP (WD repeat containing planar cell polarity effector): limited (autosomal recessive, Ambry Genetics); strong (autosomal recessive, Labcorp Genetics (formerly Invitae)) PMID:239650 PMID:20671153; definitive (autosomal recessive, G2P); limited (autosomal recessive, PanelApp Australia) PMID:20671153 PMID:25427950
